# rno-miR-290

Organism: Rattus norvegicus
Source: miRDB v6.0
Method: targets predicted by MirTarget, scored from 50 to 100; a score above 80 is most likely real

Predicted targets, score 80 to 90 (40):
Selenof Zcrb1 Actbl2 Scn7a Kiaa0232 Etv1 Coa3 Tp63 Sec24a Rps6ka2 Hyou1 Cnot6l Sike1 Ciao1 Krit1 Golga1 Ubxn2b Ccdc8 Cited2 Ppp4r3a Ccl2 Shroom3 Pcmtd1 Kdm5a Uspl1
Pik3c2a Gpkow Rhpn2 Erbb2 Supt16h Tpbg Eaf2 Acvr1b Ces1d Rig1 Rexo1 Srsf3 Cd40 Sox2 Tnrc6b

Predicted targets, score 90 to 100 (20):
Nexmif, Msl3, Spib, Tslig2, Glb1, Anks1b, Tm4sf1, Cerk, Pank3, Rcan2, Zkscan1, Chp1, Zfp644, Btg3, Becn1, Afdn, Svbp, Col9a1, Plagl1, Gxylt1

Transcript models since retired from RefSeq, score 80 or more (1):
NM_147142
